Phenotype: Lethal short-limbed short stature
Species: Homo sapiens
Database: Human Phenotype Ontology gene annotations
Identifier: HP:0008909
Synonyms: Lethal micromelic dwarfism; Lethal short-limbed dwarfism
Parent terms: is a Disproportionate short-limb short stature

Genes with this phenotype in their diseases (1):
- FGFR3 (fibroblast growth factor receptor 3): thanatophoric dysplasia type 2 (OMIM:187601); Thanatophoric dysplasia type 1 (ORPHA:1860, very frequent); thanatophoric dysplasia type 1 (OMIM:187600)
